# L-methionine biosynthetic process

Organism: Nakaseomyces glabratus CBS 138
Source: Gene Ontology annotations
Aspect: biological process
Evidence codes: IEA electronic annotation; IGI genetic interaction; IMP mutant phenotype

The chemical reactions and pathways resulting in the formation of L-methionine, the L-enantiomer of (2S)-2-amino-4-(methylsulfanyl)butanoic acid.

Genes annotated directly (3):
- CBF1 (Cbf1p): acts upstream of or within, IGI with SGD:S000003821 PMID:11438645
- MET12 (methylenetetrahydrofolate reductase (NAD(P)H) MET12): acts upstream of or within, IEA
- TRX2 (thioredoxin TRX2): acts upstream of or within, IMP PMID:37105080

Further genes annotated to more specific terms (3):
- CAGL0J08316g
- MET6 (5-methyltetrahydropteroyltriglutamate-homocysteine S-methyltransferase)
- STR3 (cystathionine beta-lyase STR3)

Identifier: GO:0071265
Synonyms: L-methionine anabolism; L-methionine biosynthesis; L-methionine formation; L-methionine synthesis
Parent terms: is a sulfur amino acid biosynthetic process; is a L-methionine metabolic process; is a aspartate family amino acid biosynthetic process
Child terms with annotated genes: 'de novo' L-methionine biosynthetic process (3)
